NADPH-hemoprotein reductase activity (GO:0003958)
Homo sapiens, miEAA, GO Annotations indirect mature

microRNAs (41):
- hsa-let-7b-5p
- hsa-miR-125b-5p
- hsa-miR-1275
- hsa-miR-1304-3p
- hsa-miR-18a-3p
- hsa-miR-19b-3p
- hsa-miR-214-3p
- hsa-miR-3136-5p
- hsa-miR-335-5p
- hsa-miR-4439
- hsa-miR-4446-3p
- hsa-miR-4447
- hsa-miR-4472
- hsa-miR-4492
- hsa-miR-4498
- hsa-miR-4525
- hsa-miR-4665-5p
- hsa-miR-4723-5p
- hsa-miR-4795-5p
- hsa-miR-5001-5p
- hsa-miR-5009-5p
- hsa-miR-5010-5p
- hsa-miR-5580-5p
- hsa-miR-5698
- hsa-miR-6090
- hsa-miR-6132
- hsa-miR-625-5p
- hsa-miR-653-3p
- hsa-miR-671-5p
- hsa-miR-6756-5p
- hsa-miR-6766-5p
- hsa-miR-6823-5p
- hsa-miR-6836-5p
- hsa-miR-6870-5p
- hsa-miR-7111-5p
- hsa-miR-762
- hsa-miR-8058
- hsa-miR-92a-2-5p
- hsa-miR-92a-3p
- hsa-miR-937-5p
- hsa-miR-943
